embryo osmotic integrity defective early emb WBPhenotype:0000365
Caenorhabditis elegans, WormEnrichr library RNAi Phenotypes WormBase 2018

Set type: genes associated with a phenotype

Genes (129):
cyk-3, B0280.17, ykt-6, atp-3, sqv-4, ribo-1, wee-1.3, arf-1, cdc-42, lin-45, pgm-3, K10D2.5, dhc-3, eef-2, emb-1, vha-14, vha-10, gld-2, Y51A2A.4, ggtb-1, mek-2, cbd-1, tfg-1, R186.8, C49A9.9,
rsl-24D1, apc-17, ptc-2, hsp-4, fzy-1, ifet-1, rab-11.1, T01C3.11, K10F12.6, dgtr-1, perm-1, swsn-6, cogc-4, perm-5, algn-2, trcs-1, cyp-31A5, stt-3, ify-1, emc-2, sqt-1, rack-1, Y51H7C.41, erfa-1, pod-1,
syx-5, sec-24.2, vha-12, perm-2, puf-11, nud-1, cct-5, puf-3, rps-27A, snr-1, egg-6, F45G2.8, arp-11, C47G2.3, R186.3, czw-1, rpl-30, vha-11, ptc-1, pab-1, gfat-1, cyp-31A2, cct-2, eif-3.I, fdps-1,
F38A1.8, let-711, snap-1, eif-3.C, rpl-10a, ucr-11, pars-1, hmgr-1, dad-1, ccf-1, ostd-1, F49C12.12, rme-2, snr-7, cgh-1, vps-4, npp-20, vha-4, spcs-3, C36A4.4, gna-2, apc-2, smgl-1, vha-17, plk-1,
mig-22, fars-1, cyp-31A3, atx-2, imb-3, perm-3, sep-1, hmgs-1, emb-8, ctps-1, E02H9.3, sec-16A.1, rplp-0, gfat-2, agef-1, gcc-2, ptr-2, ostb-1, oops-1, fasn-1, rmd-1, pod-2, rps-16, lpin-1, vha-19,
T09B9.1, syx-4, ZK686.3, trpp-3
